ZIPIC (Zinc-finger protein interacting with CP190) (part 1 of 2)
Drosophila melanogaster, GTRD 18.06

Method: at least one ChIP-seq meta-cluster of the factor in the promoter, -1000 to +100 bp from the transcription start site

Bound genes (5090):
fus, CG30010, CG12155, CG3732, asRNA:CR46005, CG46319, SerT, Diap2, lncRNA:CR32027, CG10931, CG3776, ckn, EMC3, CG4853, CG4658, pie, Sf3b6, CG15445, pan, CG14223, ND-PDSW, Usp47, CG11398, Rab7, asRNA:CR46082,
CG5877, l(2)05714, udd, CG34015, CG3437, lncRNA:CR45321, Btk, frtz, Wdr59, Nelf-E, Cp190, Unr, CR43671, Fam92, CG6005, Uxs, CG14613, CG2698, Fib, AhcyL1, CCT6, Klp98A, mRF1, G9a, CG43867,
borr, Brf, Ssrp, COX7AL2, grsm, cathD, Vps29, CG12081, Not3, Hsc70-4, CG12065, CG34288, CG5961, CG1275, CG11779, bark, vers, snoRNA:Me28S-G3255a, homer, Gmap, Xpd, LanA, Hecw, snRNA:U1:95Ca, DCTN6-p27,
CG17734, lncRNA:CR45317, CG17612, CG1965, Map60, spas, Atg3, PIG-G, tral, Rpn12, GM130, CG32262, Cul5, Hexim, CG11590, Mad, ubl, Ptpa, lncRNA:CR43765, CG8617, REG, CG12605, CG5592, VhaM9.7-c, CG1416,
CR43727, mRpL52, pre-mod(mdg4)-H, CG3199, gbb, ksh, DppIII, CSN7, CG12129, Egm, gammaSnap2, Vrp1, CG43191, pths, Rrp46, mRpL13, yki, CG16888, CG6962, mthl1, CG11454, CG3337, alpha-Man-Ib, CG33506, CG9536,
Nemp, CG12391, CG34012, Nct, CG9839, dop, esc, CG8578, CG5793, Cp110, VhaM9.7-a, Prp4k, pck, Egfr, Swip-1, Muted, Calr, norpA, CG1840, Usp10, RpS21, CG13084, CG8679, Ugalt, Sur-8,
CG33635, CG32547, CG9330, CG9068, CG42516, RanGAP, CG10555, Nedd8, Hcf, Xbp1, CG4022, mus81, Ibf2, CG5913, CG43317, snRNP-U1-70K, pbl, Wee1, dx, snoRNA:Psi28S-1135b, pav, CG17065, CG4686, CG10845, CG15375,
Creld, HP5, CG32269, CG17104, ND-MWFE, mop, Oxp, noi, CG9328, Madm, Amt, Spc105R, ACC, dls, Lamtor4, dod, Usp1, Det, DCP1, CG1663, fipi, RpS3A, Hsc20, Cap-G, Cpr60D,
bgcn, CG11658, shn, e(y)2b, CG3632, Dhc36C, CtsL3, lncRNA:CR44127, sicily, mthl14, CG11777, Pex16, p47, THADA, Naa60, CG7744, stl, Pabp2, CG30338, tkv, CG7006, Atf6, Sap-r, CG7523, Mo25,
Srrm1, CG33722, Spf30, Set2, Ube3a, FBgn0039450, Pfrx, CG1360, aurB, vih, CG31715, CG31949, PIG-Z, CG10512, Sry-alpha, comt, CG14860, Tdg, lncRNA:CR44712, CG41284, lncRNA:CR45472, CG33981, Dgat2, iPLA2-VIA, FBgn0265189,
CG43137, mus101, CG2909, CG13766, Wsck, wupA, Sdc, Orp8, FBgn0262511, Rm62, TH1, T48, Apt1, mTTF, CG6695, S6k, Pde11, Gnptab, BCL7-like, fra, Pex10, CG17193, CG13430, mRpL12, NAT1,
Herc4, CG12974, hzg, CycG, rad50, CG12384, Obp93a, Myo31DF, Zip88E, Vps4, bol, c(2)M, PpV, Snx27, eRF1, Fas1, snoRNA:Me28S-C2645c, sip3, lncRNA:CR45790, CG9799, raskol, CG9459, HnRNP-K, Sfxn1-3, AsnRS,
Spt5, BOD1, CG41099, ND-SGDH, Polr2F, RpLP0-like, FBgn0259700, CG3308, CG32814, Pc, Lis-1, CG34126, CG17224, Vps52, srw, Sfxn2, RpL17, poe, Eip63E, RNASEK, GATAd, Klp10A, CG3638, H, CG1513,
cid, ATPsyndelta, Epp, RpS16, CR43687, CG32486, Moca-cyp, CG14252, CG1941, ND-ACP, CG5885, Sgs3, RpL10Ab, trc, Eglp4, usp, CG12935, exd, Sbf, FBgn0026370, SWIP, CG12567, Kul, mei-P26, EMC5,
rod, CG13501, CG7518, CG14074, Taf3, ZnT35C, Droj2, Socs36E, vig2, insv, Map205, barc, Uch-L5, RtcB, kkv, mir-4980, LanB2, CG11474, Spg7, PTP-ER, CG1523, CG10283, CG11674, tws, S1P,
CG14618, ave, Sgf29, MP1, vtd, Arpc1, lin, Kap-alpha3, sktl, FBgn0033356, nej, CG1582, snoRNA:Me18S-A469, Mpc1, CG13896, Svil, Nup54, CG42512, CG7966, asRNA:CR44807, pre-mod(mdg4)-AB, CG34039, snoRNA:gcl-a, mrva, mRpL34,
trsn, ThrRS, Ufsp1, Pxt, CG18278, pigs, pre-mod(mdg4)-T, CG12279, ncd, nop5, Nipsnap, pcs, snoRNA:Me28S-C2645b, lncRNA:CR43242, CG5292, Rala, CG32795, dsd, sncRNA:CR43603, Maf1, Pgant5, Prestin, sp3, m-cup, t-Grip91,
RpL13, Set8, CG15185, tRNA:Thr-AGT-1-4, MED20, mus301, FBgn0010812, DCTN3-p24, CG11964, CG7139, Tim23, bic, Mms19, Arpc4, CG10011, lncRNA:CR32582, CG3634, CG5068, pre-mod(mdg4)-N, CG11983, Hsp67Bc, CNBP, CG42536, CG11122, vlc,
east, CG8892, CG11857, CG7381, eIF6, CG11362, Slh, ifc, Orc5, CG9795, Dap160, mt:ND6, robo1, Ugt316A1, CG3726, CG8388, asRNA:CR45822, CG6923, CG17721, mRNA-cap, ida, Rtel1, CG11756, CG30484, mago,
CG33272, dgt2, cype, Agpat3, lectin-33A, Pgls, Fadd, Hem, CG5021, Rilpl, cnn, CG13005, CG7183, CG18731, CG1598, HIP, Sema1b, Zip102B, CG9107, N, CG30379, CG9577, Snp, PNUTS, fln,
MICAL-like, kz, Src42A, CG32772, CG34229, snoRNA:Me28S-C3227a, mir-9380, asun, CG8929, lncRNA:CR44376, Slip1, tgo, wrm2, QIL1, CG6607, CG5498, CG31381, lncRNA:CR43686, CG7488, RASSF8, Kdm2, CG7692, CG6345, Dpm1, CG9986,
Arpc3A, CG11035, corolla, Rop, CG11882, CG7903, Nprl3, l(3)04053, CG5273, lncRNA:CR45632, cl, CG8414, Dhx15, NTPase, CG14667, cib, Adf1, RpS11, FBgn0285962, FBgn0051713, CG10646, FBgn0029899, Nup214, asRNA:CR45865, Agpat1,
FBgn0036660, enok, RpL36A, snoRNA:Psi18S-1295, Sec31, CG8944, Osbp, snoRNA:Me28S-A774a, CG18213, CG17801, CG13970, dgrn, Top3beta, CG1440, CG4676, uncNacbeta, ras, RpL18A, Dp1, FBgn0263740, asRNA:CR45008, Ras64B, lncRNA:CR44284, Mal-A7, Oli,
FBgn0036998, Coq7, CG8173, CG31495, Tpi, Skp2, MKP-4, pcx, aft, pds5, Snx3, Hyccin, ND-MNLL, CG14657, brun, glec, CkIIbeta, Cdep, CG42284, FBgn0037010, Efa6, rump, CG43295, spn-A, sced,
RecQ5, Tg, Uba5, CR43240, CG9399, CCT8, CG4558, Vha100-2, CG9344, Ir60b, ND-B14.5A, 4E-T, cold, bves, dnc, fs(1)Yb, Mkk4, CtsL1, Coa7, mRpL9, mys, SH3PX1, CG9154, CG40191, tor,
CG4678, endos, Mcm2, ph-d, Mfe2, CG14043, Ns3, SmF, CG1695, Tim17b1, snoRNA:Me28S-G2173, Mtl, CG11617, ALiX, key, SamDC, bys, Syx7, AdipoR, Ipk1, CG9919, icln, CG7656, lncRNA:CR45157, Kat60,
Mccc1, FBgn0021818, AP-1sigma, CG13893, Fit1, Vps45, MTPAP, Lrr47, Paris, RpS20, nemy, Rpp20, thr, TAF1B, FBgn0025683, CG2519, sl, CG5510, CR15345, CG33672, Arf4, prd1, Npl4, CG14598, Hus1-like,
Stlk, CG8204, wac, lili, Wdfy2, Ehbp1, CG9636, BthD, unc-13, Vha13, dup, Pex12, Sf3b2, Kots, RpL31, PIG-O, UQCR-C2, Ptp10D, CG31678, CG8950, CG9427, Prosalpha4, ncm, CG11555, Task6,
CG7457, TBC1D5, gcl, CG17544, CG14100, CG6191, Ada2b, CG43739, CG43131, bug, CG32473, Baldspot, p53, CG1354, Polr2D, CG31522, CG31229, CG9849, lncRNA:CR45215, CG13096, plu, Vps35, RhoGAP15B, trio, Cyp6a15Psi,
Snapin, CG6443, CG42857, CG6015, Rpe, gudu, boss, Mul1, me31B, mthl15, Obp84a, PDZ-GEF, CG46312, tud, CG5274, Prosbeta2R2, Ptx1, CG9705, Tango5, Polr1H, Cip4, mbf1, CG46307, Spase22-23, ATPsynF,
car, sina, CG13088, Msp300, Mcm7, Sec23, CG7166, RpL34b, lncRNA:CR44344, ix, CG44286, Cyt-b5, Sod1, Set1, CG7382, Tcs3, SCAP, lncRNA:CR44518, lncRNA:CR44536, Mov10, Vav, CG6843, CG9135, CG6470, alpha-Man-IIb,
asRNA:CR43463, CG4975, RpS6, Vha55, CG17834, CG4293, PNKP, CG31650, numb, Dus4, CG1344, RhoGAP19D, mthl7, Bet3, Tti1, GatC, Patsas, pAbp, uzip, CG4806, Spred, CG10445, FBgn0284250, ACOX1, CG6983,
asRNA:CR43467, asRNA:CR43786, GCS1, eIF4A, smg, Usp7, mir-4981, tex, MBD-R2, CG7872, Cand1, CG8306, cta, alt, snoRNA:Or-CD8, lncRNA:CR45267, Hnf4, snoRNA:Psi28S-2949, Not10, CG12728, Spt, Irp-1B, lncRNA:CR44517, Cdc6, arx,
wcd, asRNA:CR44843, Axud1, CG15435, sano, Cdc42, skd, Fkbp59, CG7546, ArgRS, Rabex-5, pre-mod(mdg4)-P, Mob4, lncRNA:CR44458, DPCoAC, Pp1-87B, pita, Nop60B, lncRNA:CR41257, CG6236, CG11975, galla-1, eEF1alpha2, Trax, Cul4,
Ice1, Sws1, CaBP1, e(r), PGRP-LE, sbr, Rab14, Dpck, CG5535, VhaSFD, Kyat, Fsn, CG15916, inc, CG14434, Tob, CG11334, sbm, Vps20, RpS3, Exo84, CG17977, Ythdf, ihog, CG2926,
Wdr24, CG10602, Khc-73, CG10470, Gdap2, CG14341, CG34253, CG14104, CG5250, tRNA:Val-CAC-1-1, Slmap, Dredd, CysRS, Pdhb, botv, CG30414, CG14200, Tif-IA, Nse1, Lsm12a, CG12909, CG4297, SCaMC, Alg9, Ald1,
Trf, GlcAT-S, Cdc37, Yip1d1, CG10375, FBgn0030294, Arl8, VhaAC45, Rpp14a, Polr2L, CG5850, CG10738, CG2875, CG8611, Rab3GAP1, Gale, Ogdh, Ephrin, nonA-l, porin, CG13928, CG14408, CG34173, Acat2, RpS23,
pho, eIF3d1, plx, CG5715, cmet, Agpat2, fwd, Hmgcl, waw, Mvk, asRNA:CR45925, CG13949, CCT2, Reck, eIF3l, lncRNA:CR45212, CG15517, lncRNA:CR42862, eIF4E1, Snm1, CG9588, Csk, DCAF12, Mlc-c, dome,
Vps16A, lncRNA:CR46046, Dhdds, CG18528, egh, CG14711, Fbxo42, ERp44, CG2972, Fmr1, Ets96B, CG2540, Nf-YB, CG18259, Hira, GC2, CG1575, twit, CG8319, Rpt5, tRNA:Ala-AGC-2-8, CG8613, Gug, CG13560, CG16903,
CG13380, CG9175, CG14322, CG15601, lncRNA:CR45118, CG1607, snoRNA:Or-aca5, CG7369, CG13751, puc, Kdm4B, lncRNA:CR44294, Piezo, sug, Pka-C1, Ipk2, Lmpt, BHD, CG7565, FBgn0039177, CG34213, Pat1, gny, Srp54, CG17271,
Rab10, CG11076, Galk, Sec61alpha, Uba2, Cdk8, Parg, CG31638, SdhBL, lncRNA:CR44895, CG12213, lncRNA:CR45478, Bub1, SNRPG, Upf1, mthl10, AGO3, spt4, ema, Acox3, ClC-b, Dp, Arpc3B, CG6429, ZnT49B,
Brr2, Golgin245, rush, CG2794, Wdr62, Rox8, RpS19a, lok, Vps11, CG13148, Vha68-1, CG7168, GstD11, Roe1, CG2182, pre-mod(mdg4)-AD, INPP5E, mip120, SmD2, FBgn0027885, NSD, Top2, SmD3, phr, tun,
fy, CG17883, Uhg4, mRpL2, Tsc1, CG4594, CG44774, CG7945, RpS10b, Gpat4, CG2162, FAM21, Etfb, CG43187, lush, lmgA, Smurf, Lztr1, Desat1, Qsox1, RpL8, Paf-AHalpha, CG14664, ebo, flw,
CG10904, Drat, CG6550, Nup188, CalpA, casp, Gpdh3, REPTOR, RpS4, CG17528, Gapdh1, dwg, CG3529, mei-217, CG10418, Prp18, CG8778, CG18659, Mybbp1A, l(3)72Dn, Pex14, CG43392, mof, Non2, dos,
PPP4R2r, mdu, CG43057, Rcd4, CG1943, neur, Mur2B, Trmt6, CG15443, Lpt, CG8010, cpb, mir-3645, Fem-1, CG11586, Ctl2, CG6567, hdm, mEFTs, mt:ND4, CG31278, Tes, CSN1b, CG32590, CG33203,
CG7506, tRNA:Thr-TGT-2-5, RpL7A, lncRNA:Hsromega, Trissin, FBgn0022772, CG33172, Crk, CG43066, pic, IntS8, CG10914, magu, CG3777, CoRest, CG17221, tRNA:Pro-CGG-2-3, FBgn0033465, upSET, Mgtor, CG9485, Gpdh1, Ras85D, Kebab, snoRNA:Psi18S-1377b,
Bap170, CG31515, park, Gp150, Rpn9, vimar, twi, Ddx56, coro, CG3347, htk, CG42238, CG8132, AstA-R1, Arc42, sun, Arp53D, lncRNA:CR43958, Naus, Son, fs(1)N, ND-13B, CDase, CG31798, Kr-h2,
FBgn0038421, Aldh-III, Vps33B, sgg, dia, CG17574, Papst2, CG14270, hd, Jupiter, Sap30, Spc25, ZnT63C, Cep97, RN-tre, AIMP1, CG32576, Diap1, CG7049, bsf, CG3408, Tom7, CG5611, Alp2, CG2017,
Galphas, PolG2, RpL37-1, Ypel, CG44194, Rack1, snoRNA:Me18S-C1366, Kua, His4r, Su(var)3-7, Gyf, ball, Utx, Theg, flfl, snz, mRpS30, Nt5a, CG1265, CtBP, lncRNA:CR44759, asRNA:CR44907, CG34225, CG3909, nopo,
bchs, CG8420, AsnRS-m, grass, TTLL5, RpL34a, Sfp38D, fray, CG5846, mrj, mus312, Klp64D, pnut, CkIIbeta2, CG11839, Psf3, lncRNA:CR45973, lute, mats, AP-2sigma, Dhod, CG13707, Rel, Ets97D, MED16,
lncRNA:CR45433, CG7916, Cul1, Serinc, Rsph1, Ncoa6, CG9386, CG18190, Sam-S, Sms, Cpsf160, ref(2)P, asRNA:CR44850, GNBP3, CG11723, step, sli, Gga, Daxx, CG44001, CG5532, Pif1A, CG33217, CG1271, CG33309,
CG4887, baz, CG18170, Ppt1, Hrb27C, M1BP, Ran, asRNA:CR44976, CG13398, CG11263, CG11413, Arl1, cpx, scu, asRNA:CR45912, gdl-ORF39, Nubpl, neb, Phs, mRpL32, Gbeta13F, Dyrk3, klar, dbo, asRNA:CR44031,
Gbeta76C, CG34200, Drak, CG12025, Myt1, lncRNA:CR45287, Syx13, CG31125, CG10804, ver, alphaSnap, CG12547, CG34001, Usp14, Ranbp16, CG33679, TTLL12, Prosbeta7, mts, CG15747, BtbVII, SCCRO4, CG2310, ND-49, mir-994,
Rab1, asRNA:CR44653, CG17385, CG11726, ste24a, CG32407, SCCRO3, CG4318, CG7730, Ufd4, Hmu, Opbp, Tsp26A, Nopp140, Sik3, Fancm, crb, scaRNA:MeU5-G38, eIF3h, Ing5, Sps1, phol, cn, CG7694, Nxf3,
Pax, Aptx, CG17841, ssp, RpS25, cdi, Pbp49, FBgn0035707, tRNA:Trp-CCA-2-4, CG2889, CG11811, CG14969, S6kII, spd-2, mRpS18B, CG8004, cav, IntS9, CG31141, CycA, mTor, MED25, Pp2C1, Sting, CG9674,
Clic, Exd2, mkg-p, Stoml2, ebd2, sav, CG4619, Orcokinin, CG17078, CG33111, Sgt1, hth, CG5174, CG3894, muc, Jarid2, CD98hc, lncRNA:CR43785, Dg, CG14411, RIOK2, trem, sturkopf, snoRNA:Psi28S-2562, CG1637,
CG3040, CG3788, Chchd3, tea, CG2767, RpS15Ab, Akr1B, stx, Ssl1, CG4598, Cyp6a22, Spx, tin, CG31100, CG42336, CG7745, Mat1, CLS, l(2)k10201, CG14764, Lint-O, Cypl, Tmtc3, Vps37B, Elp2,
Ndc80, geminin, CG32267, CG2006, Eaf, Ziz, lncRNA:CR45660, CG5235, Plap, EMC7, Rap1, Asciz, Lap1, CG1894, CG3065, snoRNA:MeU6-A47, mib2, Axn, CG10347, Rif1, snoRNA:Psi28S-1175a, CG8243, TM9SF4, CG6479, Gcn5,
Mkrn1, eEF1alpha1, CG4949, CG14464, SppL, CG4610, kug, MCU, RpS26, DnaJ-H, CG15561, Galphai, CG4404, ATPsyngamma, Vap33, E(bx), FBgn0038639, CG13690, mir-3643, solo, FBgn0040813, Hel89B, Mrtf, IPIP, CG7810,
SdhA, alphaTub84B, CG11403, RabGGTa, SREBP, Rca1, CG4332, CG14442, Glyat, shi, CG10333, RpS24, Syx16, CG13599, Taf10, babo, drk, CG30380, bif, His2Av, puml, CG14995, snoRNA:Psi28S-2444, brv3, CG10274,
Art8, CG15814, dj-1beta, Dref, mir-303, und, alpha-Catr, Rab2, CG15279, Pgi, CG13344, CG31223, c(3)G, CheB42c, CG31224, Prosbeta2, CG8366, mask, CG6791, mt:tRNA:Pro-TGG, CG10395, asRNA:CR45009, CG8312, CG4119, Myb,
Hrb98DE, Spt3, Pask, U2af50, polybromo, Mvd, PolE1, Mad1, ATP7, lncRNA:CR43685, Echs1, PlexA, lncRNA:CR46202, Dd, PolZ2, eIF2alpha, CG14795, CG14286, Mi-2, ash2, Stam, CG32579, CG6195, Tasp1, CG6845,
Su(var)2-10, Prosalpha5, rhea, CG11050, Tango10, COX7A, asRNA:CR44368, D19A, CG3407, Kif3C, YL-1, Atpalpha, Spec2, DhpD, Su(H), Phf7, snoRNA:Psi28S-2622, mute, fab1, Prp6, ScsbetaG, CG8237, CG7322, Rtnl1, Polr2C,
Tailor, CG5114, sti, Arl4, Aef1, VhaPPA1-1, CG10874, tRNA:Gln-TTG-1-3, Mst85C, dachs, CG3038, yata, Rim2, mRpL10, Hsc70-5, CG1407, CG18135, Nop10, Tbp, tum, CG11927, GatB, CG30383, Stip1, CG4294,
epsilonCOP, Cap-H2, mib1, CG3358, FucTB, ATPsynCF6, Gp93, Pink1, CkIIalpha, CG10038, Dhps, FBgn0053199, CG14893, Fdx2, l(2)34Fd, CG9801, CG17264, ItgaPS5, kis, Prosap, Ssb-c31a, CG14610, CG10973, CG45085, Ntmt,
eIF5, Ntf-2r, kermit, cm, CG8765, wrd, CG42361, CG2993, rl, TrpRS, Su(fu), Nnf1a, Unc-76, CG17597, FBgn0264751, FBgn0259234, Reps, pre-mod(mdg4)-Y, apt, CG14339, Polr2H, CG13117, CG6999, pre-mod(mdg4)-E, dpr7,
CG8149, nAChRbeta3, CG17141, CG3808, CG14805, ana3, RhoGAP100F, Eph, Lkb1, roh, RpL36, CG3744, ChLD3, CG11247, CG3335, Spt7, CG4338, lncRNA:CR44797, CG8001, Nph, Irk3, DCTN4-p62, SMC1, Dolk, CG9380,
ArfGAP3, rhi, CG10000, Miga, Alg3, lva, Dab, alpha-Cat, CG2604, Ubi-p63E, CG5359, Cyfip, Nhe3, FMRFaR, CG3107, AQP, CG13692, CG4101, CG9166, FBgn0261353, CG4872, Alr, Cds, CG8064, Men-b,
Mgat1, Rrp6, CG10466, Prx5, Usp12-46, Pomp, Vps24, tRNA:Ser-TGA-1-1, CG8997, AnxB9, CG14641, asRNA:CR44053, Atx2, ea, CG6966, Rab18, EDTP, CG5196, CG34313, CstF50, eg, CG4502, SMC3, MTF-1, ATPsynC,
TTLL4B, CG17361, msl-2, Sce, Trpgamma, CG12123, Rbfox1, mRpL53, Fur1, CG5742, CG8818, lncRNA:CR44763, rg, vib, Vha16-1, Pka-R2, Gnpat, Stt3A, Nipped-B, Mink, CG3163, Lrrk, Ubqn, CG33941, CG11180,
nSMase, cert, Membrin, ms(3)K81, Vps15, CG17186, scf, CG6106, CG17666, CG42676, CG7706, FBgn0035987, CG3764, qvr, vas, Ndf, Pif1, RhoGEF3, muskelin, Crtc, CG15891, aux, Nnp-1, Setx, srl,
lncRNA:roX2, CG1602, Pkn, EndoGI, Mtch, RabX1, rut, CG12984, dpr14, CG6204, Sym, CG33932, asRNA:CR45895, GramD1B, Scgbeta, RpL21, Poc1, RpL7, CG32017, ScpX, CG8249, Dronc, gdl, CG11030, HDAC1,
promL, CG9581, CG3294, Pcif1, polo, l(2)k05819, Cog6, Ide, CG1542, mir-308, CG11597, vir-1, CG14646, CG7246, Grip91, Ltn1, fan, l(2)gd1, CG3662, Reg-2, Pglym78, Fit2, asRNA:CR44367, Rpt2, Hipk,
Nubp2, Tfb4, Ptp69D, CG7133, lncRNA:CR43252, CG14075, CG7071, sw, betaCOP, CG3902, Pngl, Akt, dpa, CR43670, kin17, CG4452, CG9213, Sfp53D, CG14414, vari, CG2611, Usp16-45, CG32280, lncRNA:CR44632, Grx5,
CG13917, Kank, S6KL, CG3356, CG9406, Sirup, PMCA, RnrS, CAHbeta, dre4, CG42245, CG8195, Dpm2, pigeon, Stt3B, lncRNA:CR44768, Gmppb, lncRNA:CR45471, asRNA:CR43629, AMPdeam, RpL26, Tsp96F, CG31955, Oseg1, unc-119,
Ski6, Mtpalpha, sei, CG9515, Ercc1, CG9231, dikar, p120ctn, RpL35, Ire1, Dmtn, CG32500, Hen1, Gr63a, RYBP, DIP2, CG14312, bocks, ClC-c, mura, Rpt6R, Gabat, Ubc6, MESR6, CG6693,
CG17327, P5cr, CG10462, MED27, CG13912, CG3702, CG9992, Sema2b, UQCR-6.4, CG31998, Prx3, RpS29, CG7332, Dora, U2af38, CG31249, Spn55B, barr, mIF2, CG43293, l(3)73Ah, Rab6, lectin-22C, eIF2Bepsilon, CG15014,
CG2818, CG31109, bun, CG17343, CG12236, CG9875, sgll, Ube4B, CG3552, Lnk, CG2811, spen, Tsp42Ed, MED31, aub, SsRbeta, CG5033, lncRNA:CR45444, Polr3B, faf, Nurf-38, crm, Nedd4, hrg, PolrMT,
hts, CG34183, jigr1, Txl, CG14194, CG2224, aralar1, CG11360, CG42360, CG33230, ari-1, Gclm, YME1L, Zdhhc8, CG18870, CG8097, Sfmbt, mdy, CG12316, Prosbeta3, Pfdn1, pasi2, CG12991, CG4459, tra2,
oxt, CG42307, Rrp40, Slbp, Debcl, lncRNA:CR44928, mri, CG8003, CG33341, whip, wapl, CG14861, Bicra, ck, hfp, U2A, adp, RpL13A, Arl5, mnb, MESK2, Nup93-1, CG10013, lwr, jvl,
CG1371, CG12766, Art4, Mcm5, Nup153, Prosalpha7, CG6974, spg, Su(P), Ppat-Dpck, sdt, CG10405, gek, CG30020, mms4, lncRNA:CR44209, bbx, ATPsynD, RpS30, Taf4, Pvr, RhoGAP54D, mir-982, Cpr49Ah, Coq2,
Doa, P58IPK, Rpn1, CG12773, Pcf11, Pof, Hakai, CG7639, Nup62, 5PtaseI, CG3556, CG14352, CG5194, Pak3, Mau2, Actn, lncRNA:CR44419, Axs, Tbca, CG2765, CG34355, CG31064, lncRNA:CR46085, wts, Bulli,
trx, CG15877, chif, Sec63, CG10576, Rs1, Cyp6a14, Brd8, snoRNA:Me28S-A1666a, CG1622, Cep135, r, ergic53, Rcd5, Taf1, beta4GalNAcTB, cuff, PIG-Wa, CG12576, Rpt3, CG32812, stmA, Cdk12, CG8399, myo,
oaf, CG9467, FBgn0265193, Abd-B, aurA, lncRNA:CR45982, snoRNA:Or-aca2, Stim, dmrt93B, CheA56a, TM9SF3, feo, Act42A, wech, Treh, Pez, jagn, snoRNA:Me28S-G3081a, AlkB, Grip84, Acp62F, senju, MFS10, gammaTub37C, vig,
fl(2)d, mei-38, CG32196, ND-B15, rnh1, CG2211, tamo, P5CDh1, Arp3, CG6420, CG15012, asRNA:CR44989, MrgBP, slmo, CG4984, Acbp1, snoRNA:Me18S-C419, Pka-R1, CG10195, spn-B, Ref1, EloC, Hsp110, eEF1gamma, CG10151,
TfIIEalpha, CG3281, dgt5, CG31673, lncRNA:CR46257, lncRNA:CR45059, Cisd2, inaE, CG3223, Sec61beta, lncRNA:CR44081, g, UbcE2H, Rai1, Meltrin, Sec3, CG5805, r-l, sds22, Mic26-27, trr, CalpB, Slik, CG15208, ATPsynepsilonL,
RpLP1, FBgn0082953, CG7650, lolal, CG14450, CG10516, Trap1, His3.3A, Tcs1, form3, snoRNA:Psi18S-1377e, Flacc, ND-30, CG7841, CG42258, FeCH, CG3085, CG11638, Claspin, HBS1, CG11307, Mhcl, lds, Not1, CG32428,
Fer3, psq, clu, CG16787, CG10465, sloth2, ArfGAP1, CG11608, CG1998, snoRNA:Psi18S-1086, mtgo, CG14722, CtsK1, FBgn0265434, Ars2, CG11563, LSm7, Nup37, CHMP2B, PIG-H, tRNA:Ser-TGA-2-1, BckdhB, Cont, I-2, CG6833,
Nle, CG11367, CG1647, Amph, Drp1, smash, IntS11, CG30159, trus, Atac2, ear, HERC2, Atac1, CG9853, Nep7, Rme-8, Atg17, trh, ssh, mub, CG43844, Vlet, CG9775, CG15717, Adhr,
nsl1, SmD1, CG3918, pre-mod(mdg4)-AA, Usp15-31, CG5087, bmm, CG7655, ben, CG33234, CG13876, Rlb1, Elp4, Mcm3, Fign, nudE, mew, dao, stck, CG5569, Krn, Sec8, Taf7, Prosbeta1, CG45088,
Smu1, Cks30A, CG43125, Jasper, rictor, MED8, Usp8, Cfp1, Cyp6a17, Mocs2A, fdl, ric8a, CG32022, mfr, Nsf2, Uba1, PolZ1, CG9692, Septin4, Ptip, CG3500, Agps, CG8671, Hs2st, CG15643,
COX6B, Ggamma1, ari-2, hob, Sbds, Fkbp39, CG16935, CCDC53, HIPP1, drn, ND-MLRQ, CG8642, IKKepsilon, pr, CG31195, PIG-Wb, CG3226, cos, Polr2M, CG12159, CG13689, CG3663, CG7430, brm, CG32512,
Zmynd8, Rpn10, CG15160, Fpps, Idh, Alp12, CG4313, RpS15Aa, Gip, CG8389, GstO1, CG8607, Cul6, BicD, CG10616, Sil1, CG4896, tty, RpL6, Naxe, RNF220, CG6961, Elp1, Tnpo-SR, Lhr,
RhoGAP71E, CG42455, Ntf-2, CG10898, CG16711, pre-mod(mdg4)-W, dco, CG17219, janB, PolQ, alpha-Man-Ia, vap, Mgat3, eIF2Bbeta, CG11095, Rpn8, CG4069, CG4679, ReepA, Mps1, brat, eas, Ufd1, wmd, Su(dx),
boca, Adk3, CG8128, idc, spirit, Nek2, PIP4K, spel1, CG43954, spoon, arr, Ku80, CG7272, Epg5, Actn3, Npc2b, CG8814, PRAS40, wgn, Gfat2, cmb, Nf-YC, CG6654, CG7544, Ilk,
Acsl, Ythdc1, mRpL42, IKKbeta, asRNA:CR43889, slmb, JIL-1, AsnS, pad, Ppt2, Nipped-A, Hat1, TppII, Xe7, Atg13, Nf-YA, Scsalpha1, mahe, CG4615, zpg, CG9286, Mob2, Sac1, EloB, CG15120,
eIF3a, Megf8, Graf, Tim9a, Rbcn-3A, CG12848, Lamp1, Capr, ND-24, Sox102F, Pp2A-29B, Vsx1, Arl6IP1, caz, Magi, CG3760, CG14965, Tpr2, CG14971, CG8500, CG11980, CG32344, lncRNA:CR32368, Acph-1, mr,
CG2685, Liprin-alpha, CR14117, Myo95E, ewg, Ssadh, HemK1, CG7789, Cirl, hyd, CASK, wuho, hook, kibra, mi, Lk6, mRpS21, scny, CG31922, CG7120, tant, eEF1delta, CG8501, CG42260, Uba3,
Gclc, CG17648, Smg6, foi, asRNA:CR42871, Akap200, pygo, CG13484, 128up, Myo61F, CG2321, CG14647, CG13331, PEK, Cht8, Sin1, CG1316, CG1738, Tom40, alphaTub67C, CtsL4, shams, P5cr-2, Dhit, CG33493,
CG18081, Spn88Eb, CG7914, dve, Ns1, Rbp1-like, Chpf, Ugt37D1, CG8841, Vml, Nup205, CG18508, CG6421, Phb2, rux, CG15812, Caf1-55, CG6766, CG34002, CG10147, koi, UQCR-11, Rab5, CG30389, CG17364,
Chd3, CG10055, CG17508, Prp8, CG2059, CG12464, CG42832, Rae1, CG8326, asRNA:CR44962, DIP1, U3-55K, Ublcp1, CG7646, CG14220, Atg1, Ocrl, ca, CG12851, Chro, AnxB11, FRG1, CG17490, CG11601, Polr1D,
Clamp, Prosbeta5, nclb, sowah, Vps8, CG43367, asRNA:CR46263, Adk2, FBgn0035416, emb, Septin1, CG3420, RpL11, REPTOR-BP, Hsp22, Sf3b3, Mdh2, Cdc27, lap, CG3198, CG15202, CG12016, hiw, Prp38, MagR
